sensitive to hygromycin B
Schizosaccharomyces pombe, PomBase single-locus phenotype annotations

A phenotype observed in the vegetative growth phase of the life cycle in which cells show increased sensitivity to hygromycin B. Cells stop growing (and may die) at a concentration of hygromycin B that allows wild type cells to grow.

Identifier: FYPO:0000106
Synonyms: hypersensitive to hygromycin B; sensitive to hygromycin B during vegetative growth
Parent terms: is a increased sensitivity to chemical during vegetative growth

Genes whose perturbation gives this phenotype (33):
- alg11 (GDP-Man:Man3GlcNAc2-PP-Dol alpha-1,2-mannosyltransferase Alg11): gmd3- (unknown, Not assayed or wild type, cell growth assay) PMID:11015724
- anp1 (mannan polymerase I complex subunit Anp1): anp1delta (deletion, cell growth assay) PMID:32650974
- apm1 (AP-1 complex subunit mu): apm1delta (deletion, cell growth assay) PMID:34349749
- atf1 (Atf-CREB family transcription factor Atf1): atf1delta (deletion, cell growth assay) PMID:16603158
- atm1 (ABC family Fe transporter Atm1): atm1delta (deletion, cell growth assay) PMID:16849797
- bch1 (ChAPs family protein): bch1delta (deletion, cell growth assay) PMID:34349749
- bfr1 (plasma membrane brefeldin A efflux transporter Bfr1): bfr1delta (deletion, cell growth assay) PMID:21340088
- cfr1 (CHS5-like protein Cfr1): cfr1delta (deletion, cell growth assay) PMID:34349749
- ctu1 (cytosolic thiouridylase subunit Ctu1): ctu1delta (deletion, cell growth assay) PMID:18391219
- ent3 (ENTH/VHS domain-containing protein Ent3): ent3delta (deletion, cell growth assay) PMID:34349749
- erd1 (EXS domain-containing protein): erd1delta (deletion, cell growth assay) PMID:33536395; gmn2-1 (unknown, Not assayed or wild type, cell growth assay) PMID:33536395
- erg5 (C-22 sterol desaturase Erg5): erg5delta (deletion, cell growth assay) PMID:34349749
- gga21 (adaptin family protein): gga21delta (deletion, cell growth assay) PMID:34349749
- gga22 (adaptin): gga22delta (deletion, cell growth assay) PMID:34349749
- gms1 (Golgi UDP-galactose transmembrane transporter Gms1): gms1delta (deletion, cell growth assay) PMID:9125114; gms1delta (deletion, cell growth assay) PMID:11447596; gms1delta (deletion, cell growth assay) PMID:21098516; 3 more
- hal4 (serine/threonine protein kinase Hal4): hal4-1 (amino_acid_mutation, Not assayed or wild type, cell growth assay) PMID:16164595; hal4delta (deletion, cell growth assay) PMID:16164595
- imp2 (F-BAR domain protein Imp2): imp2-c3 (nucleotide_mutation, Not assayed or wild type, cell growth assay) PMID:41203586
- mnn9 (mannan polymerase complex subunit Mnn9): mnn9delta (deletion, cell growth assay) PMID:32650974
- mpg1 (mannose-1-phosphate guanyltransferase Mpg1): mpg1+ (wild_type, Knockdown, cell growth assay) PMID:22416758
- mpg2 (mannose-1-phosphate guanyltransferase): mpg2delta (deletion, cell growth assay) PMID:22416758
- och1 (Golgi alpha-1,6-mannosyltransferase Och1): och1delta (deletion, cell growth assay) PMID:11231017
- ogm4 (ER membrane O-mannosyltransferase Ogm4): ogm4delta (deletion, cell growth assay) PMID:15809069
- omh3 (alpha-1,2-mannosyltransferase Omh3): omh3delta (deletion, cell growth assay) PMID:19054127
- omh4 (alpha-1,2-mannosyltransferase Omh4): omh4delta (deletion, cell growth assay) PMID:19054127
- omh5 (Golgi alpha-1,2-mannosyltransferase Omh5): omh5delta (deletion, cell growth assay) PMID:19054127
- omh6 (alpha-1,2-mannosyltransferase Omh6): omh6delta (deletion, cell growth assay) PMID:19054127
- pmd1 (leptomycin transmembrane transporter Pmd1): pmd1delta (deletion, cell growth assay) PMID:21340088
- pmp3 (plasma membrane proteolipid Pmp3): pmp3delta (deletion, cell growth assay) PMID:16603158
- rpb4 (DNA-directed RNA polymerase II subunit Rpb4): rpb4+ (wild_type, Knockdown, cell growth assay) PMID:30862564
- rpb7 (DNA-directed RNA polymerase II subunit Rpb7): rpb7+ (wild_type, Knockdown, cell growth assay) PMID:30862564
- sty1 (mitogen-activated protein kinase Sty1): sty1delta (deletion, cell growth assay) PMID:16603158
- trk1 (plasma membrane potassium ion transmembrane transporter Trk1): trk1delta (deletion, cell growth assay) PMID:34349749; trk1delta (deletion, cell growth assay) PMID:16164595; trk1delta (deletion, cell growth assay) PMID:10629185
- uge1 (UDP-glucose 4-epimerase Uge1): uge1delta (deletion, cell growth assay) PMID:19942659
